atypical
Homo sapiens, Harmonizome dataset GeneRIF Biological Term Annotations

Set type: biological term
Association: gene-biological term associations from literature-supported statements describing functions of genes
Measurement: association by literature curation

Genes (518):
ABCA4, ABCB1, ABCC6, ABCC8, ABCG2, ABL1, ACKR2, ACP1, ADAMTS13, ADIPOQ, AHR, AIRE, AKAP12, AKR1B1, AKT1, AKT2, ALCAM, ALDH2, ALDH7A1, ALK, ALOXE3, AMPH, ANGPTL8, ANK3, ANPEP,
ANXA1, ANXA2, ANXA9, AP1B1, AP2A1, AP2A2, AP2B1, AP2M1, APC, APOA5, APOE, APP, AQP4, ARF5, ARNT, ASH2L, ATP1A2, ATP2C1, ATP6V1H, ATP7B, ATP8B1, ATXN2, ATXN8OS, AURKA, BAP1,
BCL11A, BCL2, BCL2L12, BCR, BDNF, BEST2, BMP1, BNIP3, BRAF, BRD7, C3, C4BPA, CA1, CACNA1A, CADM3, CALB2, CALD1, CAMK2A, CAMKMT, CAND1, CASP8, CASR, CAV1, CBFB, CBR1,
CBR3, CCDC78, CCL2, CCND1, CCRL2, CD163, CD34, CD3E, CD44, CD46, CD99, CDC14A, CDC73, CDH1, CDK6, CDKL5, CDKN1A, CDKN1B, CDKN2A, CEACAM1, CEBPA, CEL, CEP250, CFB, CFH,
CFHR1, CFHR2, CFHR3, CFHR4, CFHR5, CFI, CFTR, CHCHD4, CHRM1, CHRM2, CHUK, CLDN4, CLDN6, CLN8, CLTCL1, CNTNAP1, COL4A5, COMMD1, COQ8A, CRHR1, CRK, CRP, CSF1R, CSF3R, CSNK2A1,
CSRP1, CST3, CSTB, CTNNB1, CTSB, CTSC, CTSL, CXCL12, CXCR3, CXCR4, CYBB, CYP11B1, CYP11B2, CYP19A1, CYP2D6, CYP2J2, DBF4, DDX10, DECR1, DGKA, DGKE, DLK1, DNM2, DOCK1, DOCK4,
DOCK6, DRD2, DUSP3, DYSF, EEF1A1, EGFR, EIF4A2, EIF4G1, EML1, ENAH, ENO2, EP300, EPAS1, EPB41, ERBB2, ERBB3, ERBB4, ERG, ERLIN2, ESR1, ESR2, ETS1, ETV6, EVPL, EXO1,
EZH2, EZR, F10, F2, FAT4, FBXO4, FCRL4, FLI1, FOS, FOXP1, FXYD3, FZD4, GAB3, GAD1, GADD45A, GALC, GATA3, GBF1, GC, GFAP, GHRL, GJA1, GLA, GLS, GLUD1,
GLUD2, GNAI1, GNAS, GOT1L1, GPC3, GPI, GPR55, GPSM2, GRN, GSTM3, GSTT1, H19, H2BC13, H2BC14, HBA1, HBB, HIF1A, HIP1, HNF1A, HNF1B, HNF4A, HNRNPDL, HOMER1, HPRT1, HPSE,
HSP90AA1, HSP90AA5P, HSPA12B, HSPA1A, HSPB1, HTR2A, HTR2C, HTT, IFI27, IGF2BP3, IGFBP7, IGH, IGHMBP2, IGK, IGSF8, IKBKB, IL13, IL1RN, IL24, IL6, IMMT, INTS6, IRF3, IRF6, IRS1,
ITGB1, JAK2, KHSRP, KIT, KLRF1, KMT2A, KMT2D, KRAS, KRT5, KSR1, L1CAM, LAMA2, LDHA, LEP, LEPR, LGALS3, LHX4, LIMS1, LLGL1, LMNA, LRRK2, MAF, MAOA, MAP3K14, MAPK1,
MAPK14, MAPK3, MAPK6, MAPT, MAST4, MBL2, MC1R, MCEE, MDH1, MDM2, MECP2, MEFV, MEN1, MET, MIR126, MIR142, MIR145, MIR221, MIR222, MITF, MKI67, MLH1, MME, MMP1, MMP13,
MMP14, MMP2, MMP9, MSH2, MSH6, MT-ND5, MT-TA, MTM1, MTTP, MUC1, MUC17, MUC2, MUC4, MUTYH, MVK, MYC, MYH10, MYH11, MYH15, MYO18A, NAXE, NCDN, NCF1, NCK2, NDRG2,
NDUFS1, NEGR1, NES, NEWENTRY, NFKB1, NHERF1, NLRP3, NOC3L, NOP53, NPHS2, NPPB, NR1H2, NR1H3, NRG1, NRXN1, NTNG1, NTS, NUMB, OGG1, PABPC1, PAK1, PAK2, PANK2, PARD3, PARD6A,
PAX5, PAX8, PCARE, PCM1, PDCD1, PDGFRB, PDPK1, PDPN, PEAK1, PGD, PGR, PHGDH, PIK3CA, PIK3CD, PKD1, PKD2, PLG, PMP22, POLG, POU5F1, PPP1R9B, PPP3CA, PPP3CC, PRDX2, PRDX4,
PREPL, PRF1, PRKACA, PRKCA, PRKCB, PRKCD, PRKCE, PRKCH, PRKCI, PRKCQ, PRKCZ, PRKD1, PRKN, PRL, PRNP, PROM1, PRPH, PRRT2, PSAT1, PSEN1, PSEN2, PSIP1, PTEN, PTGS2, PTH,
PTPN11, PTPN6, PYGM, RAB2A, RAC1, RAD21, RAG1, RALBP1, RAN, RASSF1, RGS10, RGS18, RHOA, RHOBTB3, RHOU, RHOV, RIGI, RNU1-4, ROGDI, RP1L1, RPS6, SAMHD1, SCN1A, SCN4A, SCN8A,
SCNN1A, SCRN1, SDHA, SEC23B, SELP, SEPTIN2, SERPINB5, SETBP1, SH3GL1, SIRPB1, SLC25A13, SLC2A1, SLC2A2, SLC3A1, SLC3A2, SLC7A5, SMARCB1, SMN1, SMO, SNCA, SOD1, SPARC, SPDYA, SPP1, SPTB,
SRY, STAR, STAT3, STIP1, STRAP, STX1A, STX1B, STXBP1, STXBP2, SV2C, SYN3, SYNJ1, SYT1, TANC2, TBX1, TBX5, TCF4, TCFL5, TCP1, TDRD1, TERC, TERF1, TERT, TES, TGFB1,
TGFBI, TGFBR1, TGFBR2, THBD, THRB, TIA1, TLR2, TLR3, TNC, TNF, TNNI2, TP53, TP63, TPM3, TRAF4, TRAF6, TRAPPC4, TRPC6, TUBA1B, TUBA4A, TUBA4B, TUBB, TUBB1, TUBB2A, TUBB4B,
TUBG1, TWNK, UBE2O, UGDH, UNC13D, USH1C, USH1G, USP6, VCAN, VCP, VIL1, WNT4, XIAP, XPO1, YWHAZ, ZFP91, ZNF268, ZNF593
